cytoplasm (part 3 of 3)
Schizosaccharomyces pombe, Gene Ontology annotations

The contents of a cell excluding the plasma membrane and nucleus, but including other subcellular structures.

Identifier: GO:0005737
Parent terms: is a cellular anatomical structure; part of intracellular anatomical structure
Child terms with annotated genes: cytoplasmic ubiquitin ligase complex (7); protein phosphatase type 1 complex (4); cytoplasmic exosome (RNase complex) (10); phagophore assembly site (29); mitochondrion (736); vacuole (235); endoplasmic reticulum (563); endoplasmic reticulum-Golgi intermediate compartment (20); Golgi apparatus (368); cytosol (2242); eukaryotic translation initiation factor 2 complex (4); eukaryotic translation initiation factor 2B complex (5); eukaryotic translation initiation factor 3 complex (11); eukaryotic translation elongation factor 1 complex (4); nascent polypeptide-associated complex (2); cytoplasmic microtubule (25); cell cortex (241); alpha,alpha-trehalose-phosphate synthase complex (UDP-forming) (6); acetolactate synthase complex (2); anthranilate synthase complex (2); carbamoyl-phosphate synthase complex (2); protein farnesyltransferase complex (2); Rab-protein geranylgeranyltransferase complex (3); phenylalanine-tRNA ligase complex (2); eukaryotic translation initiation factor 4F complex (4); methionyl glutamyl tRNA synthetase complex (3); glutamate-cysteine ligase complex (2); translation release factor complex (2); membrane coat (31); SNARE complex (19); PAN complex (3); cytoplasmic vesicle (202); N-terminal protein acetyltransferase complex (9); G-protein beta/gamma-subunit complex (2); Atg12-Atg5-Atg16 complex (2); proteasome storage granule (3); pICln-Sm protein complex (5); SMN-Sm protein complex (9); Sid2-Mob1 complex (2); urease complex (1); cytoplasmic ribonucleoprotein granule (64); microbody (38); RAVE complex (3); multi-eIF complex (1); tricarboxylic acid cycle heteromeric enzyme complex (6); perinuclear region of cytoplasm (33); signal recognition particle (6); Ski complex (3); phagophore (3); cytosolic translation preinitiation complex (16); cytoplasmic region (112); cytoplasmic microtubule bundle (1); iron-sulfur cluster assembly complex (16); Atg1/ULK1 kinase complex (5); HSP90-CDC37 chaperone complex (1)
Aspect: cellular component
Further genes annotated only to more specific terms: 1794
Evidence codes: EXP inferred from experiment; HDA high-throughput direct assay; IBA biological aspect of ancestor; IC inferred by curator; IDA direct assay; IEA electronic annotation; IGI genetic interaction; IMP mutant phenotype; ISO sequence orthology; ISS sequence or structural similarity; NAS non-traceable author statement

Genes annotated directly, continued:
- SPOM_SPAPB1A10.13: is active in, IDA PMID:16823372 | located in, IEA
- scr1: is active in, IDA (existence overlaps cellular response to glucose starvation) PMID:22140232; IDA (existence overlaps cellular response to glucose starvation) PMID:25411338; IDA (existence overlaps cellular hyperosmotic response) PMID:28515144; EXP (existence overlaps cellular response to glucose starvation) PMID:35924983; 1 more
- fab1: located in, EXP PMID:11895483; IEA
- mgl1 (serine hydrolase): is active in, HDA PMID:16823372 | located in, IEA
- rsm24: is active in, HDA PMID:16823372
- mcb1: is active in, IDA (existence overlaps mitotic cell cycle phase) PMID:21813639 | located in, IEA
- ofd1: is active in, IBA | located in, EXP PMID:16823372; IEA
- rpl44: located in, EXP PMID:16823372; IEA
- rpl2002: located in, EXP PMID:16823372; IEA
- atd1: is active in, HDA PMID:16823372
- rdl1: is active in, HDA PMID:16823372 | located in, IEA
- rpl3002: located in, EXP PMID:16823372; IEA
- pbr1: is active in, HDA PMID:16823372 | located in, IEA
- dss1: is active in, IDA PMID:15990877 | located in, IEA
- dga1: is active in, HDA PMID:16823372
- rad1: is active in, IDA PMID:8846774
- rbk1 (ribokinase): located in, EXP PMID:16823372; IEA
- rps29: located in, EXP PMID:16823372; IEA
- puf1: is active in, HDA PMID:16823372 | located in, IEA
- lsg1: located in, EXP PMID:16823372; IEA
- ppk22: is active in, HDA (existence overlaps mitotic cell cycle phase) PMID:22146723; IBA | located in, IEA
- rpl31: located in, EXP PMID:16823372; IEA
- ppc89: is active in, HDA PMID:16823372 | located in, IEA
- crt10: is active in, HDA (existence overlaps mitotic cell cycle phase) PMID:22146723 | located in, IEA
- wos2: is active in, IDA PMID:10581266
- sey1: is active in, HDA PMID:16823372
- bud6 (actin-interacting protein 3): is active in, HDA PMID:16823372; IBA
- pex32: is active in, HDA PMID:16823372
- rpl4301: located in, EXP PMID:16823372; IEA
- wtf25: is active in, ISS (part of ascospore) PMID:32032353
- mug176: is active in, HDA PMID:16823372 | located in, IEA
- for3 (formin For3): is active in, HDA PMID:16823372
- rmt3: is active in, IDA PMID:15175657
- SPOM_SPCC4B3.06C: located in, EXP PMID:16823372; IEA
- mrpl24: is active in, HDA PMID:16823372 | located in, IEA
- mss1: is active in, HDA PMID:16823372; IBA
- osh2: is active in, HDA PMID:16823372
- SPOM_SPBC9B6.11C: is active in, HDA PMID:16823372 | located in, IEA
- vps41: is active in, HDA PMID:16823372
- raf1: located in, EXP PMID:16823372; IEA
- dms1: is active in, HDA (existence overlaps mitotic cell cycle phase) PMID:22146723
- SPOM_SPAC56E4.03: located in, EXP PMID:16823372; IEA
- qtr2 (queuine tRNA-ribosyltransferase accessory subunit Qtrtd1/Qtr2): is active in, HDA PMID:16823372; IBA | located in, IEA
- SPOM_SPBC21C3.15C: is active in, HDA PMID:16823372 | located in, IEA
- pzh1: is active in, HDA PMID:10759889; IBA | located in, IEA
- erg10: located in, EXP PMID:16823372; IEA
- wtf5 (wtf antidote-like meiotic drive suppressor Wtf5): is active in, ISS (part of ascospore) PMID:32032353
- rlc1: is active in, IDA (existence overlaps mitotic interphase) PMID:14602073; IBA | located in, IEA
- cca2: located in, EXP PMID:16823372; IEA
- psf3: is active in, HDA PMID:16823372 | located in, IEA
- pof10: is active in, IDA PMID:11820777 | located in, IEA
- sty1: is active in, IDA PMID:10233152; IDA PMID:12896976; IDA PMID:9585506; IBA | located in, IEA
- mam1: is active in, IDA PMID:16849797 | located in, IEA
- thi20: is active in, HDA PMID:16823372 | located in, IEA
- omh6: is active in, HDA PMID:16823372 | located in, IEA
- mpr1: is active in, IDA PMID:20919928; IBA
- ras1: is active in, IDA PMID:23447405; IDA PMID:9514947
- pex1: is active in, HDA PMID:16823372
- cog3: is active in, HDA PMID:16823372
- atg6: is active in, HDA PMID:16823372 | located in, IEA
- cid1: is active in, IDA PMID:12218190 | located in, IEA
- ecl1: is active in, IDA PMID:39910760
- chk1: is active in, IDA PMID:11553781; HDA PMID:16823372; IBA
- pcp1: is active in, IDA (existence overlaps mitotic interphase) PMID:11864908 | located in, IEA
- gpd2: is active in, HDA PMID:16823372 | located in, IEA
- sce3: is active in, IDA PMID:9254700 | located in, IEA
- SPOM_SPBC19C2.10 (BAR adaptor protein): is active in, HDA (existence overlaps mitotic cell cycle phase) PMID:22146723 | located in, IEA
- fap2: located in, EXP PMID:16823372; IEA
- bgs4: is active in, HDA PMID:16823372
- gyp2: located in, EXP PMID:16823372; IEA
- mug70: is active in, HDA PMID:10759889; HDA PMID:16823372 | located in, IEA
- pka1 (cAMP-dependent protein kinase catalytic subunit Pka1): is active in, HDA PMID:16823372; IDA PMID:18621924; IDA (existence overlaps cellular response to glucose starvation) PMID:21869531; IDA (existence overlaps cellular response to glucose starvation) PMID:21879336; 6 more
- syb1: is active in, HDA PMID:16823372
- SPOM_SPBP4H10.16C: located in, EXP PMID:16823372; IEA
- mrpl3: is active in, HDA PMID:16823372
- rpp201: located in, EXP PMID:16823372; IEA
- efm2: located in, EXP PMID:16823372; IEA
- apc14: is active in, HDA PMID:16823372
- pxa1: is active in, HDA PMID:16823372
- ank1: is active in, IDA PMID:37531259 | located in, IEA
- gst3: is active in, IDA PMID:12063243; IBA | located in, IEA
- lyr2: is active in, HDA PMID:16823372 | located in, IEA
- nte1: is active in, HDA PMID:16823372
- pfk1: is active in, HDA PMID:16823372 | located in, IEA
- spo7: is active in, HDA (existence overlaps mitotic cell cycle phase) PMID:22146723
- kap104: is active in, IBA | located in, EXP PMID:16823372; IEA
- pex5: is active in, HDA PMID:16823372
- SPOM_SPBC106.03: is active in, HDA PMID:16823372 | located in, IEA
- ptc4: is active in, HDA PMID:16823372
- rpl1601: located in, EXP PMID:16823372; IEA
- aly2: is active in, HDA PMID:16823372; IBA | located in, IEA
- sgo2 (shugoshin Sgo2): is active in, HDA PMID:16823372
- hse1: is active in, HDA PMID:16823372
- cuf1: is active in, IDA PMID:16467469; IDA (existence overlaps cellular response to copper ion) PMID:17384198; IDA (existence overlaps cellular response to silver ion) PMID:17384198 | located in, IEA
- atg16: is active in, HDA PMID:16823372 | located in, IEA
- rst2: is active in, IDA (existence overlaps cellular response to glucose stimulus) PMID:11739717; IDA PMID:20634885; IDA (existence overlaps cellular response to glucose stimulus) PMID:21118717; IDA (existence overlaps single-celled organism vegetative growth phase) PMID:21879336
- SPOM_SPAC27F1.05C: is active in, HDA PMID:16823372
- hsp3102: is active in, IDA PMID:24758716; IBA | located in, EXP PMID:16823372; IEA
- mtq1 (S-adenosylmethionine-dependent methyltransferase): is active in, HDA PMID:16823372
- ufd2: is active in, HDA PMID:10759889; IBA | located in, IEA
- psd3: located in, EXP PMID:16823372; IEA
- SPOM_SPAC12G12.16C: is active in, HDA PMID:16823372; IBA
- SPOM_SPBC15D4.13C: is active in, HDA PMID:16823372 | located in, IEA
- SPOM_SPAP32A8.02: is active in, HDA PMID:16823372 | located in, IEA
- rpl2502: is active in, HDA PMID:16823372 | located in, IEA
- mfc1: is active in, HDA PMID:16823372
- rps502 (40S ribosomal protein uS7): located in, EXP PMID:16823372; IEA
- rps3002: located in, EXP PMID:16823372; IEA
- ebs1: is active in, HDA PMID:16823372
- cdc24: is active in, IDA PMID:27729451 | located in, IEA
- wtf18: is active in, IDA (part of ascospore) PMID:30475921 | located in, IC (part of ascospore) PMID:30475921
- dcr1: is active in, HDA PMID:16823372; IDA (existence overlaps cellular response to heat) PMID:25543137; IBA | located in, IEA
- ncs1: is active in, IDA PMID:14722091
- ypa1: is active in, IDA PMID:22267499; IBA | located in, IEA
- plb3: is active in, HDA PMID:16823372
- scw1: is active in, IDA PMID:12242222; HDA PMID:16823372 | located in, IEA
- pyp1: is active in, IDA PMID:10233152 | located in, IEA
- SPOM_SPAC869.03C: is active in, HDA PMID:16823372
- amk2: is active in, HDA PMID:10759889; IDA PMID:22375066; IBA | located in, IEA
- SPOM_SPAC212.04C: is active in, HDA PMID:16823372 | located in, IEA
- rpl3801: located in, EXP PMID:16823372; IEA
- rps403: located in, EXP PMID:16823372; IEA
- mcs6: is active in, HDA PMID:16823372; IBA | located in, IEA
- vgl1: is active in, IDA PMID:21035573; IBA | located in, IEA
- ppk25: is active in, IDA PMID:14596912 | located in, IEA
- sbg1: is active in, HDA PMID:16823372 | located in, IEA
- dpm1: is active in, HDA PMID:16823372
- SPOM_SPCC74.04: is active in, HDA PMID:16823372
- rhp1602: is active in, HDA PMID:16823372
- myp2: is active in, IDA (existence overlaps mitotic interphase) PMID:9398685; IBA
- cnd3: is active in, IDA PMID:10485849 | located in, IEA
- hos2: is active in, IDA PMID:11884604
- sme1: located in, EXP PMID:16823372; IEA
- rpl1902 (60S ribosomal protein L19): located in, EXP PMID:16823372; IEA
- wtf11 (wtf element Wtf11): is active in, HDA PMID:16823372
- vas2: located in, EXP PMID:16823372; IEA
- ubp4: is active in, HDA PMID:16823372 | located in, IEA
- SPOM_SPAC23H4.13C: is active in, HDA PMID:16823372
- eap1: is active in, HDA PMID:16823372 | located in, IEA
- csx1 (RNA-binding protein Csx1): is active in, IDA PMID:14633985 | located in, IEA
- exo2: is active in, HDA PMID:16823372 | located in, IEA
- mug10 (Rho guanine nucleotide exchange factor): is active in, HDA PMID:16823372 | located in, IEA
- plg7: located in, EXP PMID:16823372; IEA
- mkh1: is active in, IDA PMID:16291757
- lub1: is active in, IDA PMID:14993272; IBA | located in, IEA
- ulp1: is active in, IDA PMID:24818994
- rpl1901 (60S ribosomal protein L19): located in, EXP PMID:16823372; IEA
- cdc8: is active in, HDA PMID:16823372
- klp5: is active in, IDA (existence overlaps mitotic interphase) PMID:18799626; IBA | located in, IEA
- SPOM_SPCC338.18: is active in, HDA PMID:16823372
- hsf1: is active in, IDA PMID:21072667
- rib4: is active in, HDA PMID:16823372; IBA
- pgr1: located in, EXP PMID:16950927; IEA
- ntr2: is active in, HDA (existence overlaps mitotic cell cycle phase) PMID:22146723 | located in, IEA
- ubp15: is active in, HDA PMID:20838651
- wtf19: is active in, HDA PMID:16823372 | located in, ISS; IEA
- klp6: is active in, HDA PMID:16823372; IDA (existence overlaps mitotic interphase) PMID:18799626; IBA | located in, EXP PMID:11967147; IEA
- mde1: is active in, IBA | located in, EXP PMID:16823372; IEA
- mcm5: is active in, HDA PMID:16823372
- dop1: is active in, HDA (existence overlaps mitotic cell cycle phase) PMID:22146723
- SPOM_SPAC24B11.07C: is active in, HDA PMID:16823372; IBA
- mug121 (protein mug121): is active in, HDA PMID:16823372
- atg2402: is active in, IDA PMID:27737912 | located in, IEA
- rpl4102: located in, EXP PMID:16823372; IEA
- SPOM_SPBC16A3.02C: is active in, HDA PMID:16823372
- rpl401: located in, EXP PMID:16823372; IEA
- mug129: is active in, HDA (existence overlaps mitotic cell cycle phase) PMID:22146723
- psy1: is active in, IDA PMID:18550796
- sfc1: is active in, HDA PMID:16823372
- vac14: is active in, HDA PMID:16823372 | located in, IEA
- gta1: is active in, HDA PMID:16823372
- fnx2: is active in, HDA PMID:16823372
- aco2: is active in, IDA PMID:25724335
- rad24: is active in, IDA PMID:16085489; IDA PMID:24478458; IBA | located in, IEA
- mug113: is active in, IDA PMID:16823372 | located in, IEA
- rpp0: located in, EXP PMID:16823372; IEA
- wtf13: is active in, IDA (part of ascospore) PMID:32032353 | located in, ISS; IEA
- SPOM_SPAC23C11.06C: is active in, HDA PMID:16823372
- pmo25: is active in, IDA (existence overlaps mitotic interphase) PMID:16325501 | located in, IEA
- nup107: located in, EXP PMID:16823372; IEA

Genes annotated directly: located in, IEA (819):
btf3, car2, asn2, SPOM_SPBP35G2.04C, rpc17, emc3, ent1, SPOM_SPCC18B5.05C, asn1, mak1, SPOM_SPAC29B12.14C, SPOM_SPAPB24D3.08C, SPOM_SPCC1322.09, sgf29, cns1, wwm1, asc1, rtc5, got1, vrs2, oca3, neo1, bhd1, sdo1, sec231,
SPOM_SPBC26H8.13C, SPOM_SPAPB1A11.03, sec2302, tcb2, trs65, SPOM_SPBC1683.02, trz1, SPOM_SPBC27B12.12C, pre1, rpt1, eis1, mil1, ism1, uro1, dca7, SPOM_SPAC9.11, rrb1, SPOM_SPBC3B8.08, srp68, SPOM_SPBC1683.04, dcp1, SPOM_SPBC800.12C, SPOM_SPCC1620.12C, rex2, SPOM_SPCC777.02,
abc1, pss1, slm9, leu1, SPOM_SPCC16A11.03C, gid7, ptf2, caf1, fkh1, smf1, SPOM_SPCC1739.08C, eif21, smg1, pup2, icl1, SPOM_SPBC1A4.11C, SPOM_SPAC8E11.05C, rps101, pre9, cnl2, dip1, cps3, shf1, dph6, SPOM_SPBC24C6.03,
pop2, SPOM_SPBC1198.03C, atg24, myr1, exo5, rei1, tdh1, tho5, zrg17, sec74, adh8, mug191, nif1, rng9, thf1, SPOM_SPAC27E2.01, rsc58, trs23, SPOM_SPBC28E12.02, sec1, SPOM_SPAC458.02C, hob1, SPOM_SPCC895.08C, tah18, tif310,
ssr3, sua1, rhp26, fah1, SPOM_SPBP19A11.07C, dar2, SPOM_SPBC337.11, cwf21, mtl16, set6, SPOM_SPAC22A12.17C, mug27, pob1, cct6, dld1, SPOM_SPAC1705.02, SPOM_SPAC19G12.09, rps002, ssr1, SPOM_SPAC186.02C, sap145, set10, fma1, oaa1, SPOM_SPAC1039.08,
SPOM_SPBC19G7.18C, cid11, pup3, SPOM_SPAC25B8.10, nbr1, SPOM_SPAC29B12.11C, rec25, ayr1, atg1802, rnh202, ret3, sap61, SPOM_SPCC18.17C, gnr1, SPOM_SPAC22H10.02, elp2, cft1, rdh54, pof11, mug108, rsc9, SPOM_SPAC8E11.04C, tef101, bqt4, git1,
sfr1, maf1, SPOM_SPAC22H10.05C, dug1, pyr1, dhx29, pre8, zuo1, rrp45, not2, spo9, pdc201, caf16, gtr1, yar1, mak16, trm141, cog1, atg17, vps45, SPOM_SPAC11H11.03C, bun107, apl1, grp2, ure4,
npr2, fnp1, SPOM_SPAC29B12.13, SPOM_SPAC1805.16C, ypp1, adi1, pgm2, SPOM_SPBC20F10.03, ntp1, trm13, met8, dph5, SPOM_SPAC2H10.01, ure7, hrs1, lsm7, SPOM_SPCC737.04, cmt1, nob1, rna14, SPOM_SPBC18H10.05, pho7, lam2, SPOM_SPAC186.08C, mdl1,
SPOM_SPAC24C9.09, gtr2, htr11, hal4, bit61, psl1, ies4, glo2, SPOM_SPCC737.07C, ers1, SPOM_SPCC191.05C, atg10, naa10, ysh1, elp5, pld1, usp107, trm44, tip41, sqt1, SPOM_SPAC2F3.05C, SPOM_SPBC16H5.08C, fml1, SPOM_SPAC977.15, rar1,
tsr402, pol4, cdc11, shg1, ifs1, rps2501, gpd3, pck1, SPOM_SPAC27D7.09C, arx1, SPOM_SPCC1494.01, abz2, ist1, hnt3, vps38, cct7, utp8, pmm1, icp55, mis20, mrps16, SPOM_SPAC869.01, ngl1, sus1, cwf10,
SPOM_SPAC16A10.03C, rec27, ssd2, med10, lcb2, kti12, mug20, met3, nar1, mes1, SPOM_SPAC25B8.11, irs1, SPOM_SPBP4H10.14C, SPOM_SPAC4G8.04, nup37, elp6, gid5, SPOM_SPCC18.10, SPOM_SPBC2A9.03, srp14, hip1, rec12, cut6, dea2, sap62,
toc1, vma5, acb1, atg5, emc6, cyr1, tif45, ctu2, mug57, nip7, ubc1, SPOM_SPBC543.02C, ath1, vps71, sec24, lcp1, SPOM_SPCC18.03, eca39, rio1, pof13, SPOM_SPAC27D7.11C, SPOM_SPCC965.10, his6, odr1, SPOM_SPBC216.03,
taf11, lto1, SPOM_SPAC1039.06, apl2, mug15, ubi4, scl1, ski2, byr1, sly1, efm6, SPOM_SPAC1687.14C, tlg1, bos1, bbc1, pre10, egt1, rps902, met16, rrp42, tif512, pnn1, SPOM_SPAC521.03, SPOM_SPBC1778.07, nxt2,
rib1, SPOM_SPBC17A3.06, gpl1, rpr2, SPOM_SPCC1919.07, rrp41, pac4, gem8, hpz2, utr4, cct8, sec27, tif6, SPOM_SPAC926.02, ria1, mpi1, mtr3, get3, bqt2, mmf2, mug2, met26, SPOM_SPBC8E4.04, tif303, sfp1,
rpt6, rer1, rbm8, sib3, bpb1, lys1, uri1, rpc53, dhd1, zym1, ncb2, SPOM_SPBC30D10.14, nit1, wdr83, pyp3, rrp7, ssu72, nbp35, miy1, rrn10, mug24, dbp5, rsm19, sec10, cct3,
pre4, hem12, pdk1, pwp1, lys7, sft2, mrpl39, cdc73, taz1, rio2, qrs1, csn1, hul5, osr2, ccr1, SPOM_SPACUNK4.17, ely5, sgt1, gcd1, mug35, hsp90, SPOM_SPCC777.03C, nas2, drc1, sec26,
ski3, atg1803, pof8, SPOM_SPAC27F1.10, set8, SPOM_SPAC7D4.05, ski7, tal1, sec21, atx1, ada1, cao2, nmd5, pmr1, abc4, ppk27, wis2, SPOM_SPCC24B10.02C, SPOM_SPCC13B11.03C, fra1, SPOM_SPAC1039.03, whi2, SPOM_SPCC23B6.02C, ssn6, thi201,
omh5, bsd1, ala1, yaf9, rqt3, mtx1, fub2, ubp9, iph1, rrn6, mnh1, rrp40, seh1, mas5, ltc2, ach1, pib1, wss2, arg12, ucp12, hmt1, ntu1, sgt2, sws1, sec67,
meu32, bud23, elp1, the4, SPOM_SPBC17G9.12C, hmo1, vps51, syo2, SPOM_SPAC15A10.07, naa30, slr1, ckk2, nup146, ips1, trs1, vps29, mri1, SPOM_SPCC70.08C, ppi1, SPOM_SPAC186.07C, bro1, acl2, atd2, tit1, asr1,
SPOM_SPCC417.12, rrp4, muk1, frs1, tps2, rps102, vti1, med11, cnt5, rpc37, SPOM_SPAC25B8.12C, bet1, hpm1, mrp17, SPOM_SPBC1A4.04, ppn1, rtp1, SPOM_SPAC3F10.16C, tpp2, sbp1, cxr1, ams1, SPOM_SPBC3E7.11C, ipp1, tsr2,
nrm1, trs20, SPOM_SPBC28F2.05C, pop23, gdh2, gcn20, tif308, emc5, dph3, SPOM_SPBC1709.16C, SPOM_SPAC1039.07C, rdi1, pcf2, arg11, cnt6, toa2, mrps28, coa4, ayr2, dcc1, pmt1, tif1102, ymc1, pnc1, gcs2,
met14, pts1, pan3, rav2, naa35, uso1, pci2, cdc16, swd22, SPOM_SPBC8E4.05C, dhm1, mug160, luc7, tad1, ret2, aar2, bet3, SPOM_SPAPB24D3.06C, SPOM_SPAC222.13C, rtr1, vps17, iec1, npa3, SPOM_SPBC17A3.08, ftm6,
yap18, tea1, SPOM_SPAC1805.14, SPOM_SPAC144.17C, hif2, cul1, naa20, SPOM_SPAC9E9.15, cog6, set11, csn2, spt8, cut2, gus1, rpt5, cyp7, srx1, his1, arp42, SPOM_SPCC191.01, rpp203, uap1, pmh1, cwf23, SPOM_SPAC6F6.11C,
stg1, eno102, SPOM_SPBC1347.09, egt2, mrps9, pre5, urh1, osh6, ats1, mtd1, rlp1, SPOM_SPBC13G1.15C, prp28, hem15, brx1, brr2, SPOM_SPAC186.06, wdr21, sap18, tyr1, SPOM_SPBC1271.07C, ctu1, ssr4, saw1, fig4,
snf30, iss9, efc25, gef3, SPOM_SPBC8D2.16C, SPOM_SPCC825.01, pre3, fhn1, hot13, dis3, nnt1, alt1, SPOM_SPAC4H3.06, SPOM_SPBC3E7.07C, tcg1, ltv1, oxr1, sst6, cut15, SPOM_SPBC21C3.12C, SPOM_SPBC577.03C, urg1, aps2, gmf1, cct2,
not1, SPOM_SPBC1773.03C, ppk8, adn3, SPOM_SPAC1952.08C, atg1801, fft2, rsm1, ceo2, rtc3, swc3, SPOM_SPBP8B7.31, psf1, lvs1, sdu1, mug182, ccr4, SPOM_SPBC530.07C, rqt2, snx41, ham1, atm1, rrp46, tac1, emp70,
cti1, paf1, win1, rps901, nup186, cct4, dic1, mrpl12, hap2, spp27, rli1, nup44, coa6, nnr2, hob3, SPOM_SPBPB2B2.08, snx3, SPOM_SPAC6B12.04C, mug147, naa50, SPOM_SPBC215.01, mmf1, png2, rpc31, pro2,
SPOM_SPBC18E5.08, rna4, apl5, gpd1, SPOM_SPAC664.13, tif307, SPOM_SPAC1B3.06C, tif1, SPOM_SPAC806.06C, ime4, sec65, mms19, SPOM_SPAC22H10.08, sst4, csl4, taf3, SPOM_SPAC513.07, ent3, SPOM_SPAC3H5.11, mug56, top1, gyp51, cog5, mcp7, SPOM_SPBC428.12C,
rpt2, kpa1, chl1, trm732, SPOM_SPCC1020.07, uga1, ast1, rid1, acl1, SPOM_SPCC63.06, cbf11, asa1, tma19, cct1, fet5, SPOM_SPCC569.03, hus1, ftm7, csc4, spn6, pup1, atg12, SPOM_SPBPB10D8.02C, urm1, SPOM_SPCC1235.01,
dot2, get4, osh3, meu10, drs1, rpc25, mrm1, mug93, rec24, ssd1, not3, scm3, SPOM_SPCC162.03, sec22, moe1, mug177, SPOM_SPCC4G3.03, tif452, mta1, pof14, kap109, SPOM_SPBC1604.12, ysa1, arp6, acp2,
SPOM_SPAC630.07C, utp502, SPOM_SPBC11C11.01, SPOM_SPBC18H10.09, duc2, SPOM_SPCC757.04, hot15, pmd1, ppk26, mug137, SPOM_SPAPB1A10.08, rpl42, shm1, rrg9, ckn1, SPOM_SPAC869.04, pbi2, hrr1, trl1, opi10, spn7, rhp6, nxt3, SPOM_SPAC977.14C, cul3,
pcc1, omh4, rrp43, atg3, sec5, mub1, arp9, mrs6, SPOM_SPBC557.02C, vps25, eno101, SPOM_SPAC806.02C, csn3, rba50, SPOM_SPAC25B8.09, lrs1, rpc34, tef103, ntu2, pby1, kin1, SPOM_SPAC17G6.03, mst2, btb2, SPOM_SPCC777.06C,
stp1, fbh1, mtq2, fes1, ucp6, taf2, ura3, SPOM_SPCC965.09, cdd1, mug8, ppm2, msh1, SPOM_SPAC922.06, mug123, nro1, rrg8, arz1, chz1, thi2

Genes annotated directly: is active in, IBA | located in, IEA (179):
abz1, ade2, adf1, adk1, ago1, any1, ape4, apt1, aro1, ate1, atg4, atg7, bip1, bpl1, btb3, bun62, cbl1, cdc123, cki3, cmk1, crs1, csn4, csn5, cut1, dbl4,
dbp2, deg1, dph7, dre2, ecm29, egd2, elp4, fap7, fma2, frs2, fsh2, fyu1, ggg1, gid2, gir2, git5, gln1, gsk3, gua1, hdd1, hem13, hen1, hrb1, hrk1, igo1,
inv2, iqw1, itt1, iwr1, kae1, kap123, krs1, ksp1, los1, mob2, mpg1, mpg2, mrs1, msa1, msf1, msk1, mug58, mxr1, mxr2, myo51, myo52, naa25, nat1, nce103, nmd3,
nnk1, nrs1, osm1, osr1, otg3, paa1, pal2, pam1, pfd5, pha2, plp1, plr1, pof9, pph3, ppk11, ppk15, ppk18, ppk29, ppk31, ppk6, ppx1, prs1, ptf1, puf3, qns1,
rad25, rgf1, rgf2, rgf3, rki1, rng3, rns1, rpn1301, rpn1302, scd1, shk1, sib1, SPBC460.02c, spd2, SPOM_SPAC1687.21, SPOM_SPAC16E8.13, SPOM_SPAC1F12.06C, SPOM_SPAC1F5.03C, SPOM_SPAC22A12.14C, SPOM_SPAC24H6.10C, SPOM_SPAC27E2.03C, SPOM_SPAC29E6.06C, SPOM_SPAC3A11.11C, SPOM_SPAC4A8.14, SPOM_SPAC513.02,
SPOM_SPAC644.09, SPOM_SPAC694.02, SPOM_SPAC694.03, SPOM_SPAC823.09C, SPOM_SPAC869.09, SPOM_SPAP8A3.07C, SPOM_SPBC1271.05C, SPOM_SPBC215.11C, SPOM_SPBC25B2.03, SPOM_SPBC428.15, SPOM_SPBC56F2.07C, SPOM_SPCC1020.13C, SPOM_SPCC1183.02, SPOM_SPCC24B10.20, SPOM_SPCC663.08C, SPOM_SPCC663.09C, srr1, ssa1, ssz1, stt4, sua5, svf2, syj1, tae1, tda3,
tea5, tma22, trm11, trm112, trm12, trm401, trm5, trm7, trm734, trm9, tsn1, tti1, uba5, ucp3, ump1, upf1, upf2, ura6, urk1, usp108, vps3, wdr7, whi5, wrs1, yfh7,
yih1, yrs1, ysp2, zds1

Genes annotated directly: located in, ISS; IEA (68):
rpl402, sec71, rpl802, rps1501, mvp1, SPOM_SPBC1348.09, rpl15, rps1502, vta1, SPOM_SPAC3C7.13C, rps2202, gid8, rps1402, lsm2, rps1601, rpl8, rps2302, rpl2401, lsm3, ubi1, rad8, dph4, rpl35A01, cwf26, ubi5,
rpl501, elc1, ftm3, srp72, lsm6, sec72, rpl2302, rps1102, bud20, wtf23, rpl2802, lsm8, cwf22, ptc3, cwf29, gcn1, fum1, sod1, rlp24, gcn5, srp54, dbr1, rpl1502, pgk1, lsm4,
mrt4, SPOM_SPBC83.16C, set5, dph2, dph1, rpl39, rpl701, ypt1, acl4, bud32, rps1201, rps23, cwf12, pus7, lcb1, tif51, rlp7, rpl2301

Genes annotated directly: is active in, IBA (228):
cut9, pof2, ser2, isu1, hhp2, mmi1, SPOM_SPAC31A2.10, pfd1, mdh1, gpa1, pub3, dlc1, fol3, fau1, cyk3, atb2, grx3, srp102, SPOM_SPBC15C4.06C, ckb1, rog1, cys12, rnf13, SPOM_SPAC17C9.11C, aly3,
SPOM_SPBC16A3.14, msn5, arp5, pkl1, rrp2, gtp1, SPOM_SPCC63.13, SPOM_SPBPB21E7.02C, mks1, plp2, puc1, cys11, klp3, pan1, arc2, aps1, ubr1, yak3, cdr1, SPOM_SPAC9.02C, hri1, ura5, wee1, SPOM_SPBC3E7.09, guk1,
cig1, pal1, ssc1, slm1, pef1, dcn1, SPOM_SPAC1071.09C, pop1, ulp2, ect1, cdr2, SPOM_SPAC23A1.14C, ckb2, rga6, trm402, pom1, fol2, hhp1, sid1, nda3, pyk1, SPOM_SPBC2A9.02, gal7, prw1, cam1,
mni1, hsk1, hsp78, SPOM_SPCC1620.13, rga10, rqh1, afg1, SPOM_SPAC6B12.13, fim1, knk1, atg44, uch2, rod1, ptr1, ade5, mde3, pfd3, rpn501, byr3, mik1, hri2, SPOM_SPCC1840.07C, SPOM_SPAC20G8.02, sym1, pho2,
plh1, ubr11, cys2, SPOM_SPBPB7E8.02, gef2, ctt1, SPOM_SPAC9.07C, res1, pfd4, ser1, dml1, SPOM_SPCC584.03C, puf4, arf6, tlh1, shk2, ppk24, epr1, nem2, meu34, syp1, spa1, end3, zng1, SPOM_SPBC557.05,
ppk14, rem1, SPOM_SPAC694.04C, pfd6, ptc1, inv1, tlh2, nda2, mob1, cay1, gep4, sds21, msp1, SPOM_SPAC11D3.01C, grx2, pcf11, any2, SPOM_SPBC3H7.04, isa1, ndk1, cds1, SPOM_SPAC29A4.02C, SPOM_SPAC1F12.10C, uck2, rsv1,
mek1, rga1, csk1, pik1, aru1, ppe1, trp2, pan5, rcn1, ase1, nud3, spk1, clp1, arf1, cum1, bir1, sin1, ucp8, ura1, aly1, rhp7, irs4, spi1, bag102, klp2,
dys1, ede1, SPBC460.04c, nrk1, atg1, klp9, bet4, ned8, grx1, SPOM_SPBP4H10.07, bop1, clr3, gsk31, vam6, pof5, SPOM_SPAC5H10.03, ura2, SPOM_SPAC3G6.05, gpa2, cwp1, enp1, SPOM_SPAC9.06C, ucp7, srp2, mdj1,
bmt5, rad31, scd2, cek1, nuc2, car1, uba2, uba3, rpn502, ecm31, jmj1, rad2, crm1, SPOM_SPACUNK4.13C, mti2, tif11, hsp3103, arg4, cig2, pit1, upf3, shq1, isn1, alp41, SPOM_SPCC126.12,
sro7, tmp1, fbp1

Genes annotated directly: is active in, ISO (13):
- bcd1 (snoRNA biogenesis protein)
- csr101 (sec14 family protein)
- csr102 (sec14 cytosolic factor family phosphatidylinositol transporter)
- efg1 (rRNA-processing protein)
- faf1 (rRNA processing protein Faf1)
- kin17 (KIN17-like protein)
- ldb1 (LIM domain binding protein)
- nab2 (poly(A)-binding protein Nab2)
- rrp17 (rRNA exonuclease Rrp17)
- sak1 (DNA-binding transcription factor Sak1)
- SPOM_SPCC613.08 (cyclin-dependent kinase regulator)
- tan1 (tRNA acetyltransferase)
- ubx2 (UBX domain protein Ubx2)

Genes annotated directly: is active in, ISO | located in, IEA (7):
rex3 tsr1 rmi1 rmr1 hat1 tma20 ubc8

Genes annotated directly: is active in, IBA | located in, ISS; IEA (13):
zpr1, prs5, dus2, def1, gid1, mud1, adh1, spe1, svf1, kap95, tif52, gcn2, aro7

Genes annotated directly: is active in, ISO | located in, ISS; IEA (4):
- hgh1 (protein hgh1)
- trm10 (tRNA m(1)G methyltransferase Trm10)
- dus3 (tRNA dihydrouridine synthase Dus3)
- efm3 (methyltransferase)

Shown not to apply (2):
- tfg3 (TFIID, TFIIF, Ino80, SWI/SNF, and NuA4 complex YEATS family subunit Tfg3): is active in, IDA PMID:15616156
- ace2 (DNA-binding transcription factor Ace2): is active in, IDA PMID:16317047

Complexes and other annotated entities (1):
- ERF1-ERF3 translation termination complex: located in, NAS PMID:19417105
